# glycogen storage disease

Organism: Saccharomyces cerevisiae S288C
Source: Alliance of Genome Resources disease annotations
Evidence codes: IEA electronic annotation; ISS sequence or structural similarity

A glycogen metabolism disorder that has material basis in enzymes deficiencies necessary in the processing of glycogen synthesis or breakdown within muscles, liver, and other cell types.

Associated genes (9):
- GLG1 (glycogenin glucosyltransferase GLG1): implicated via orthology, IEA based on GYG1 (Hsa)
- GPH1 (glycogen phosphorylase): implicated via orthology, IEA based on PYGL (Hsa), pygl-1 (Cel)
- GSY1 (glycogen (starch) synthase GSY1): implicated via orthology, IEA based on GYS2 (Hsa)
- GSY2 (glycogen (starch) synthase GSY2): implicated via orthology, IEA based on GYS2 (Hsa)
- PFK1 (6-phosphofructokinase subunit alpha): implicated, ISS based on PFKM (Hsa) PMID:7825568
- PFK2 (6-phosphofructokinase subunit beta): implicated, ISS based on PFKM (Hsa) PMID:7825568
- SNF4 (AMP-activated serine/threonine-protein kinase regulatory subunit SNF4): implicated via orthology, IEA based on PRKAG2 (Hsa)
- VPS73 (putative sugar transporter): implicated via orthology, IEA based on SLC2A2 (Hsa)
- VVS1 (Vvs1p): implicated via orthology, IEA based on SLC2A2 (Hsa)

Further genes annotated to more specific terms (12):
ERR2 GPM1 GDB1 ENO1 PGM1 GLG2 PGM2 ENO2 ERR1 GPM2 ERR3 GLC3

Identifier: DOID:2747
Synonyms: glycogenoses; glycogenosis; glycogen storage diseases
Parent terms: is a glycogen metabolism disorder
Child terms with annotated genes: glycogen storage disease XV (2); liver glycogen storage disease (2); muscle glycogen storage disease (2); glycogen storage disease X (2); glycogen storage disease XIII (5); congenital disorder of glycosylation It (2); lethal congenital glycogen storage disease of heart (1); glycogen storage disease VII (2); glycogen storage disease V (1); glycogen storage disease III (1); glycogen storage disease IV (1); glycogen storage disease VI (1)
